# enhanced S-cone syndrome 1

Organism: Danio rerio
Source: Alliance of Genome Resources disease annotations
Evidence codes: IEA electronic annotation

A retinal disease that is characterized by increased sensitivity to blue light; perception of blue light is mediated by what is normally the least populous cone photoreceptor subtype, the S (short wavelength, blue) cones and suffer visual loss, with night blindness occurring from early in life, varying degrees of L (long, red)- and M (middle, green)-cone vision, and retinal degeneration that has material basis in homozygous or compound heterozygous mutation in the nuclear receptor gene NR2E3 on chromosome 15q23.

Associated genes (1):
- nr2e3 (nuclear receptor subfamily 2, group E, member 3): implicated via orthology, IEA based on NR2E3 (Hsa)

Identifier: DOID:0061231
Synonyms: ESCS1
Parent terms: is a enhanced S-cone syndrome
